Organism: Mus musculus
Source: CellMarker 2.0
Tissue: Liver
Condition: Hepatocellular Cancer

Marker genes (2):
- Adipoq (adiponectin, C1Q and collagen domain containing): reported as APN; experiment (PMID 32457292)
- Dclk1 (doublecortin-like kinase 1): experiment (PMID 27287718)

Cell type: Cancer stem cell, Liver, Hepatocellular Cancer
Papers: (Z)-3,5,4'-Trimethoxystilbene Limits Hepatitis C and Cancer Pathophysiology by Blocking Microtubule Dynamics and Cell-Cycle Progression. Cancer research 2016 (PMID 27287718) | APN-mediated phosphorylation of BCKDK promotes hepatocellular carcinoma metastasis and proliferation via the ERK signaling pathway. Cell death & disease 2020 (PMID 32457292)
